dolichol phosphate mannose biosynthetic process
Rattus norvegicus, Gene Ontology annotations

The chemical reactions and pathways resulting in the formation of dolichol phosphate mannose.

Identifier: GO:0180047
Synonyms: Dol-P-Man biosynthesis; dolichol phosphate mannose biosynthesis; dolichol-P-mannose biosynthesis
Parent terms: is a phospholipid biosynthetic process; is a glycolipid biosynthetic process; is a terpenoid biosynthetic process
Aspect: biological process
Evidence codes: IEA electronic annotation; ISO sequence orthology

Genes annotated directly (3):
- Dpm3 (dolichyl-phosphate mannosyltransferase subunit 3, regulatory): involved in, ISO
- Dpm2 (dolichyl-phosphate mannosyltransferase subunit 2, regulatory): involved in, IEA; ISO
- Dpm1 (dolichyl-phosphate mannosyltransferase subunit 1, catalytic): involved in, IEA; ISO
